NA, Brain
Homo sapiens, singleCellBase

Subtypes: Excitatory neuronal; Anti-proliferative/pro-neurogenic cells; Apical radial glia
Papers: Single-cell genomics identifies cell type-specific molecular changes in autism | Single cell transcriptome profiling of the Human alcohol-dependent brain | Electrophysiological Maturation of Cerebral Organoids Correlates with Dynamic Morphological and Cellular Development
Tissue: Brain

Markers, PMID 31097668 (6):
CUX2, RBFOX3, RORB, SATB2, SYT1, TLE4

Markers, PMID 32142123 (3):
MBP, MOBP, PLP1

Markers, PMID 32976764 (1):
BTG2

Markers, PMID 32976764 (3):
ANXA1, PALLD, CRYAB
